PSMD4 (Homo sapiens): relations recorded in MSigDB transcription factor motif sets

PSMD4 has its expression controlled by ATF4; BACH1; BACH2; JUN; NFE2L2.